# rno-miR-539-5p

Organism: Rattus norvegicus
Source: miRDB v6.0
Method: targets predicted by MirTarget, scored from 50 to 100; a score above 80 is most likely real

Predicted targets, score 80 to 90 (75):
- Ahrr (aryl-hydrocarbon receptor repressor)
- Alpl (alkaline phosphatase, biomineralization associated)
- Atp6v1a (ATPase H+ transporting V1 subunit A)
- Bcl10 (BCL10, immune signaling adaptor)
- C1h11orf58 (similar to human chromosome 11 open reading frame 58)
- C8h11orf87 (similar to human chromosome 11 open reading frame 87)
- Ca5b (carbonic anhydrase 5B)
- Caap1 (caspase activity and apoptosis inhibitor 1)
- Ccl2 (C-C motif chemokine ligand 2)
- Cdc42se2 (CDC42 small effector 2)
- Cfl2 (cofilin 2)
- Coro6 (coronin 6)
- Cript (CXXC repeat containing interactor of PDZ3 domain)
- Crkl (CRK like proto-oncogene, adaptor protein)
- Cthrc1 (collagen triple helix repeat containing 1)
- Dscaml1 (DS cell adhesion molecule-like 1)
- Eno2 (enolase 2)
- Fbxl22 (F-box and leucine-rich repeat protein 22)
- Fnip1 (folliculin interacting protein 1)
- Gnao1 (G protein subunit alpha o1)
- Gnpnat1 (glucosamine-phosphate N-acetyltransferase 1)
- Golph3l (golgi phosphoprotein 3-like)
- Gpbp1 (GC-rich promoter binding protein 1)
- Hcfc1 (host cell factor C1)
- Hnrnpk (heterogeneous nuclear ribonucleoprotein K)
- Hnrnpu (heterogeneous nuclear ribonucleoprotein U)
- Hs2st1 (heparan sulfate 2-O-sulfotransferase 1)
- Ide (insulin degrading enzyme)
- Ip6k1 (inositol hexakisphosphate kinase 1)
- Itga8 (integrin subunit alpha 8)
- Kbtbd8 (kelch repeat and BTB domain containing 8)
- Kcnj6 (potassium inwardly-rectifying channel, subfamily J, member 6)
- Kdm5a (lysine demethylase 5A)
- Ldah (lipid droplet associated hydrolase)
- Lmtk2 (lemur tyrosine kinase 2)
- Mapk1 (mitogen activated protein kinase 1)
- Nae1 (NEDD8 activating enzyme E1 subunit 1)
- Ndufa2 (NADH:ubiquinone oxidoreductase subunit A2)
- Nfia (nuclear factor I/A)
- Nfrkb (nuclear factor related to kappa B binding protein)
- Ntrk2 (neurotrophic receptor tyrosine kinase 2)
- Osbpl8 (oxysterol binding protein-like 8)
- Palm2akap2 (PALM2 and AKAP2 fusion)
- Phax (phosphorylated adaptor for RNA export)
- Phf3 (PHD finger protein 3)
- Piwil1 (piwi-like RNA-mediated gene silencing 1)
- Plod2 (procollagen lysine, 2-oxoglutarate 5-dioxygenase 2)
- Pon2 (paraoxonase 2)
- Rai1 (retinoic acid induced 1)
- Ric3 (RIC3 acetylcholine receptor chaperone)
- Rp2 (RP2 activator of ARL3 GTPase)
- Runx2 (RUNX family transcription factor 2)
- Sec16b (SEC16 homolog B, endoplasmic reticulum export factor)
- Sf3b1 (splicing factor 3b, subunit 1)
- Slc22a15 (solute carrier family 22, member 15)
- Slc7a15 (solute carrier family 7 (cationic amino acid transporter, y+ system), member 15)
- Slf2 (SMC5/6 complex localization factor 2)
- Son (SON DNA and RNA binding protein)
- Stx12 (syntaxin 12)
- Svil (supervillin)
- Tbk1 (TANK-binding kinase 1)
- Tcea1 (transcription elongation factor A1)
- Thoc2 (THO complex subunit 2)
- Tmem182 (transmembrane protein 182)
- Tmem68 (transmembrane protein 68)
- Trappc10 (trafficking protein particle complex subunit 10)
- Trpm3 (transient receptor potential cation channel, subfamily M, member 3)
- Ubqln2 (ubiquilin 2)
- Vom2r32 (vomeronasal 2 receptor, 32)
- Wiz (WIZ zinc finger)
- Zbtb43 (zinc finger and BTB domain containing 43)
- Zfhx4 (zinc finger homeobox 4)
- Zfp467 (zinc finger protein 467)
- Zfpm2 (zinc finger protein, multitype 2)
- Zranb2 (zinc finger RANBP2-type containing 2)

Predicted targets, score 90 to 100 (36):
- Tnrc6b (trinucleotide repeat containing adaptor 6B)
- Ntaq1 (N-terminal glutamine amidase 1)
- Dnmt3b (DNA methyltransferase 3 beta)
- B3gnt5 (UDP-GlcNAc:betaGal beta-1,3-N-acetylglucosaminyltransferase 5)
- Raph1 (Ras association (RalGDS/AF-6) and pleckstrin homology domains 1)
- Fbxl7 (F-box and leucine-rich repeat protein 7)
- Dnajc5b (DnaJ heat shock protein family (Hsp40) member C5 beta)
- Acad9 (acyl-CoA dehydrogenase family, member 9)
- Mr1 (major histocompatibility complex, class I-related)
- Wdr44 (WD repeat domain 44)
- Sec24a (SEC24 homolog A, COPII component)
- Alx1 (ALX homeobox 1)
- Vxn (vexin)
- Spag9 (sperm associated antigen 9)
- Zkscan8 (zinc finger with KRAB and SCAN domains 8)
- Map1b (microtubule-associated protein 1B)
- Hook3 (hook microtubule-tethering protein 3)
- Rundc3b (RUN domain containing 3B)
- Ark2c (arkadia (RNF111) C-terminal like ring finger ubiquitin ligase 2C)
- 9330159F19Rikl (RIKEN cDNA 9330159F19 gene like)
- Dcx (doublecortin)
- Rere (arginine-glutamic acid dipeptide repeats)
- Sema3d (semaphorin 3D)
- Elk1 (ETS transcription factor ELK1)
- Hus1 (HUS1 checkpoint clamp component)
- Nell2 (neural EGFL like 2)
- Fam135a (family with sequence similarity 135, member A)
- Gch1 (GTP cyclohydrolase 1)
- Tanc2 (tetratricopeptide repeat, ankyrin repeat and coiled-coil containing 2)
- Zfp458 (zinc finger protein 458)
- Bpnt2 (3'(2'), 5'-bisphosphate nucleotidase 2)
- Ogn (osteoglycin)
- Dmac2l (distal membrane arm assembly component 2 like)
- Serpinb8 (serpin family B member 8)
- Clasp2 (cytoplasmic linker associated protein 2)
- Scmh1 (Scm polycomb group protein homolog 1)
